Organism: Schizosaccharomyces pombe
Source: PomBase single-locus phenotype annotations

Genes whose perturbation gives this phenotype (23):
- bgs4 (cell wall and secondary septum 1,6 branched 1,3-beta-glucan synthase catalytic subunit Bgs4): cwg1-1 (unknown, Not assayed or wild type, microscopy) PMID:34666001
- end4 (clathrin adaptor End4): end4delta (deletion, microscopy) PMID:34666001
- exo70 (exocyst complex subunit Exo70): exo70delta (deletion, microscopy) PMID:34666001
- for3 (formin For3): for3delta (deletion, microscopy) PMID:34666001
- mal3 (microtubule-binding protein Mal3): mal3delta (deletion, microscopy) PMID:34666001
- msy1 (MS ion channel protein 1): msy1delta (deletion, microscopy) PMID:34666001
- mtl2 (protein Mtl2): mtl2delta (deletion, microscopy) PMID:34666001
- myo1 (myosin I myo1): myo1delta (deletion, microscopy) PMID:34666001
- myo52 (myosin type V): myo52delta (deletion, microscopy) PMID:34666001
- orb6 (serine/threonine protein kinase Orb6): orb6-25 (unknown, Not assayed or wild type, microscopy) PMID:34666001
- pck1 (protein kinase C (PKC)-like Pck1): pck1delta (deletion, microscopy) PMID:34666001
- pom1 (DYRK family cell polarity protein kinase Pom1): pom1delta (deletion, microscopy) PMID:34666001
- rgf1 (RhoGEF family guanine nucleotide exchange factor Rgf1): rgf1delta (deletion, microscopy) PMID:34666001
- rgf2 (RhoGEF for Rho1 Rgf2): rgf2delta (deletion, microscopy) PMID:34666001
- sec8 (exocyst complex subunit Exo4): sec8-1 (partial_amino_acid_deletion, Not assayed or wild type, microscopy) PMID:34666001
- spn1 (septin Spn1): spn1delta (deletion, microscopy) PMID:34666001
- spn4 (septin Spn4): spn4delta (deletion, microscopy) PMID:34666001
- sty1 (mitogen-activated protein kinase Sty1): sty1delta (deletion, microscopy) PMID:34666001
- tdh1 (glyceraldehyde-3-phosphate dehydrogenase Tdh1): tdh1delta (deletion, microscopy) PMID:34666001
- tea1 (cell end marker Tea1): tea1delta (deletion, microscopy) PMID:34666001
- tea4 (tip elongation aberrant protein Tea4): tea4delta (deletion, microscopy) PMID:34666001
- wsc1 (transmembrane receptor Wsc1): wsc1deltaCC (partial_amino_acid_deletion, Not assayed or wild type, microscopy) PMID:34666001
- wsp1 (actin assembly factor): wsp1delta (deletion, microscopy) PMID:34666001

Phenotype: normal protein localization to site of mechanical stress
A cell phenotype in which the localization of a protein at a site of mechanical stress on the cell surface is normal (i.e. indistinguishable from wild type).
Identifier: FYPO:0008003
Parent terms: is a normal protein localization
